GO term: perinuclear region of cytoplasm
Species: Sus scrofa
Database: Gene Ontology annotations
Description: Cytoplasm situated near, or occurring around, the nucleus.
Identifier: GO:0048471
Parent terms: is a cellular anatomical structure; part of cytoplasm
Child terms with annotated genes: perinuclear theca (12); perinuclear endoplasmic reticulum (13)
Aspect: cellular component
Evidence codes: IBA biological aspect of ancestor; IDA direct assay; IEA electronic annotation; ISS sequence or structural similarity

Genes annotated directly (8):
- ITGB1 (integrin subunit beta 1): colocalizes with, IEA | located in, IEA
- RPS6 (ribosomal protein S6): located in, IDA (part of trophectodermal cell) PMID:24508636; IEA
- CAV2 (caveolin 2): is active in, IBA | located in, IEA; ISS PMID:18081315
- MYO6 (myosin VI): located in, IDA PMID:12857860; IEA
- HMGB2 (high mobility group box 2): located in, ISS (part of neutrophil); IEA; ISS
- TFRC (transferrin receptor): located in, IEA | part of, IEA
- ANKRD1 (ankyrin repeat domain 1): located in, IDA PMID:15698842
- SLC2A4 (solute carrier family 2 member 4): is active in, IBA | located in, IEA; ISS

Genes annotated directly: located in, IEA (348):
GPER1, RSBN1, RELT, CSF1, EXOC8, COPS5, MYO1B, IGF2BP1, RAP1A, CA4, KCNS1, EPN3, SYP, RHBDD2, PINK1, HECTD3, SNF8, COPS8, ACSL3, BRI3, PDE4A, ANXA4, ALOX5, STOM, NTRK2,
CIDEB, SLC5A1, NDOR1, NOX4, STX16, PRKCE, STK33, UNC45B, SORBS2, PCSK9, LOC110259135, CCDC42, INHBA, TWF2, BCL3, XRCC3, TRARG1, STMN2, DDX4, SNCG, GBP5, VPS4A, APBA3, USP2, FMR1,
SIPA1, DGAT2, SLC2A12, BUD23, UNC45A, MVP, GALNT3, HIF1AN, RASIP1, RD3, TAOK1, OPN1SW, APEX1, DCPS, CERKL, APC2, AZIN2, GSDMA, TLR4, EIF4H, TGFA, MYRIP, ECE1, RAB40B, BICD1,
OSBP, CALCOCO2, PPIB, SLC39A13, SEC23B, STC2, CTNNB1, PSTPIP1, ASPSCR1, CHGA, CALR, MAP1S, MAP3K4, MAP6, SYAP1, ADCY10, LPXN, TRAF4, TRAF6, KCNS2, ARFGEF1, TMEM192, GALNT4, CUL7, SPAST,
ARHGAP10, VPS52, TRAIP, SLC8A3, SEC16A, TAF10, SHTN1, DEPDC5, ATP2C2, SEPTIN9, CABP7, WWC1, ANKRD13D, RAC3, TSNAX, HMGCLL1, ABL1, PLCZ1, TPD52, AIFM1, THBS3, PLCG2, RAPGEF2, JCAD, TMEM134,
CTIF, GOLGA1, CASC3, APP, EIF2AK2, OAS2, HIP1R, PRDX5, AKAP6, RAB1B, TRIM37, PLEKHF1, LMTK2, SPINK5, TNKS2, OLFM4, EZR, PKP1, CMYA5, CCAR1, ANKRD13C, NLRC3, FMN2, PKN3, TNFSF12,
EXOC3, HSF1, CDK2AP1, TF, USP33, PRKCG, CHODL, PDLIM4, CIB1, STX4, EGFR, MCM3, PKN2, PKHD1, SCEL, USP20, BUB1B, NEURL1, EIF4A1, MYO9B, STX6, CD34, SLC17A3, MAPK8IP3, ANKRD13B,
ANKRD13A, TRAPPC2L, PSMF1, SH3RF1, PRKRA, MX1, ABCA1, FSD2, FER1L6, M6PR, PTGDS, SIRT2, PRDX6, HYAL2, SNCA, YTHDC2, SYNRG, APLP1, AXIN1, ATP9A, PRKCD, LOC100622718, DCUN1D3, PTPRM, DNAJA1,
TRMT112, PTK2B, VPS54, AP1G1, MOBP, LRPPRC, DICER1, NOS2, SNAP47, FLOT2, SPAG9, AQP2, KCNH2, ZPR1, CTLA4, ENPP3, SLC2A10, OPTN, SRC, HTT, CHI3L1, RNF41, CDK5RAP2, UBQLN1, P2RX4,
LAMP1, EIF3G, FIGNL1, PICK1, SEZ6, CLIC4, PLCZ, ABCD1, RAB4A, CHI3L2, VAMP8, AVPR2, FXR1, NEDD4, STX10, AKAP4, TPPP, VPS53, USO1, CSNK1D, PLSCR1, GAK, ATP6V0A2, DMTN, MEX3D,
UBR5, TAMALIN, SLIRP, GTPBP4, PTOV1, PHEX, ERBB2, ARFGEF2, AMFR, RTRAF, HDAC6, VAMP5, SEC31A, NUPR1, TARBP2, APC, CCNF, TMEM100, CCNT2, OBSL1, TAF8, GGPS1, GALNT1, SNAPIN, PCLAF,
HCN4, EXOC1, NDRG1, UPF2, ADGRB1, LAPTM5, PUM2, SCN5A, FBXL5, SLC39A9, PLD1, AGGF1, GALNT2, KIRREL1, EPG5, TRAPPC2, PDCL3, NF2, CEP43, PAFAH1B1, LRAT, UBQLN4, PIK3R1, NOCT, SRCAP,
ROS1, FBXW8, ZNF35, GOLGA2, HSPA8, CAPN6, SYT5, CDH1, STK26, MTMR9, FLRT1, ATRAID, WRNIP1, RAB3A, TH, TSPAN1, PRR7, FGD4, PPP1R16B, EMP2, GDPD3, I3LUB6, TSC2, VTI1B, STK16,
VCP, GALNT6, PATJ, CDK5R1, RAB15, HFE, KIF20B, MAPKAP1, CYLD, ZFTRAF1, SNAP25, DGKI, KLHL7, FZD9, MAP2K2, NELL1, GNB2, RASGRP3, MALT1, MAD2L1, RAD51C, CLN5, LAMP3

Genes annotated directly: is active in, IBA | located in, IEA (18):
MTMR14, TLK2, RANGAP1, CHERP, NANOS1, S100A6, SYNJ1, RASEF, NDFIP2, SPMIP6, EHD2, RNF207, S100A4, EHD4, HCRT, S100A14, NANOS2, ALOX12B

Genes annotated directly: colocalizes with, IEA (4):
- ATP7B (ATPase copper transporting beta)
- CERT1 (ceramide transporter 1)
- TPPP3 (tubulin polymerization promoting protein family member 3)
- TRAPPC12 (trafficking protein particle complex subunit 12)

Genes annotated directly: located in, IEA; ISS (5):
CDKN3, CLU, HMOX1, INHBB, NPC1

Genes annotated directly: is active in, IBA (14):
- SYNJ2 (synaptojanin 2)
- NDFIP1 (Nedd4 family interacting protein 1)
- SPATA32 (spermatogenesis associated 32)
- EHD1 (EH domain containing 1)
- CAV1 (caveolin 1)
- HSP90B1 (heat shock protein 90 beta family member 1)
- MYO16 (myosin XVI)
- NANOS3 (nanos C2HC-type zinc finger 3)
- HSP90AB1 (heat shock protein 90 alpha family class B member 1)
- EHD3 (EH domain containing 3)
- HSP90AA1 (heat shock protein 90 alpha family class A member 1)
- TP53BP2 (tumor protein p53 binding protein 2)
- ANP32A (acidic nuclear phosphoprotein 32 family member A)
- A0A5G2REG7

Genes annotated directly: is active in, IEA (4):
ARMH3 DPH1 DPH2 GAD1

Genes annotated directly: located in, ISS; IEA (5):
- VCL (vinculin)
- ANGEL1 (angel homolog 1)
- STING1 (stimulator of interferon response cGAMP interactor 1)
- MLC1 (modulator of VRAC current 1)
- RACK1 (receptor for activated C kinase 1)

Genes annotated directly: located in, ISS (6):
- PKP4 (plakophilin 4)
- BDNF (brain derived neurotrophic factor)
- APOD (apolipoprotein D)
- MT3 (metallothionein 3)
- PRKACA (protein kinase cAMP-activated catalytic subunit alpha)
- PDE2A (phosphodiesterase 2A)

Further genes annotated to more specific terms (22):
- CAPZA3 (capping actin protein of muscle Z-line subunit alpha 3)
- TRIM13 (tripartite motif containing 13)
- ACTL9 (actin like 9)
- ACTRT2 (actin related protein T2)
- CAPZB (capping actin protein of muscle Z-line subunit beta)
- GSTO2 (glutathione S-transferase omega 2)
- ADAM10 (ADAM metallopeptidase domain 10)
- OSBPL3 (oxysterol binding protein like 3)
- CYLC2 (cylicin 2)
- PLEKHA3 (pleckstrin homology domain containing A3)
- CYLC1 (cylicin 1)
- CCIN (calicin)
- ACTL7A (actin like 7A)
- FNDC8 (fibronectin type III domain containing 8)
- GDPD5 (glycerophosphodiester phosphodiesterase domain containing 5)
- OSBPL7 (oxysterol binding protein like 7)
- BCAP31 (B cell receptor associated protein 31)
- OSBPL1A (oxysterol binding protein like 1A)
- LOC145303668 (peripheral myelin protein 2-like)
- CISD2 (CDGSH iron sulfur domain 2)
- H2BL1 (H2B.L histone variant 1)
- OSBP2 (oxysterol binding protein 2)
